# LHY binding targets (part 1 of 2)

Organism: Arabidopsis thaliana
Source: Plant Cistrome DAP-seq (O'Malley et al. 2016)
Assay: DAP-seq on PCR-amplified, unmethylated leaf genomic DNA
Peaks: 15282
Target rule: peak summit from 1,000 bp upstream to 200 bp downstream of the gene start

Genes with a peak near their start (5157):
AT1G04445, AT5G04347, AT1G49230, RPL3B, AT4G11270, AT5G03890, AT5G05180, AT5G19290, AT1G10780, AT2G37480, ASG1, ENT1, WCRKC1, MIR169k, LCR31, AT1G61260, AT3G62550, AT1G44050, ARP9, AT4G12290, RR19, LCR11, AT2G30190, BGLU28, AT5G32440,
AT5G40275, AT4G37950, AT3G21810, AT1G52680, AT3G45730, AT5G45450, ABI2, GLTP2, AT5G15190, AT4G17486, AT1G80400, AT2G25605, AT1G07970, VGD1, ML4, AT5G15750, UBQ13, AT1G36350, AT2G31345, AT3G01260, AT3G54060, AT1G07040, AT1G16960, AT3G23605, AT2G03490,
SCL30, AT5G56940, AT1G53440, AT1G07700, ELF4, AT4G24070, AT4G12220, EPR1, LCR73, AT3G49307, ICME-LIKE2, RLP25, AT1G45230, AT3G55890, AT4G36430, AT1G21695, LOL2, RS31a, PIF7, AT1G32660, 3xHMG-box2, MYB84, ABCG3, AT1G74929, AT5G61970,
AT2G05220, RTFL19, AT3G07730, AT1G53100, AT3G03940, AT1G55950, AT4G10360, AT5G05120, ZCF61, AT1G74490, AT1G26410, MAP65-1, GrxC5, AT4G38370, UMAMIT43-psi, AT2G25970, AT3G44280, AT1G21810, AT3G10770, AT1G27020, SFGH, AT1G53163, AT4G29110, AT3G51120, AT1G76720,
RABG3E, AT3G24506, VTE5, DiT2.2, AT3G56891, AT1G14890, AT1G05770, AT1G56030, AT5G38350, IAA16, AT3G62510, AT1G29070, AT5G57730, AT5G10800, RBCS3B, SP1L5, AT3G58676, AT3G55252, AT2G04115, BCAT-1, AT5G25000, LCR24, AT2G42710, RHD2, AT1G15015,
AT3G32905, AT1G76955, PYL12, AT2G20670, AT4G30390, AT4G38950, TRM17, AT3G10035, AT1G60000, PAP10, AT1G65270, AT4G31630, AT3G01311, AT4G21950, AT5G07625, AT4G11590, AT3G44980, STP9, AT5G66070, LBD25, AT4G34920, AT2G30460, AT5G58830, PSD1, PAPP2C,
SCRL6, TUB9, AT2G45850, BLOS2, AT4G11190, TOP1ALPHA, AT4G16045, AT2G28680, AT3G24513, AT2G02870, BPS1, AT1G36150, ATHB13, MEE69, SAG29, AT2G16505, AT1G72790, AT2G17845, RING1B, TKPR2, PEP, SK8, AT4G04957, scpl14, GH9B17,
AT1G26090, DOF4.7, LTI30, AT1G27595, AT5G54400, AT2G05510, AT5G60760, AT5G57345, AT4G24330, AT3G13820, ATPK7, AT4G14740, MT1C, GPX2, AT3G43833, AT4G24644, AT4G40065, SnRK1.3, AT4G11000, AT1G72090, GF14 PHI, AT3G58300, AT4G00695, AT3G18580, AT3G16010,
AT4G26390, OCT3, ATX1, LCR44, AT5G03668, AT4G16540, AT5G53700, UGT74F1, PDF1.3, AT1G48195, AT3G05050, AT5G11225, NAC097, AT5G66840, AT1G51930, AT5G28820, AT5G23180, ALA1, iPGAM1, AT3G10460, AT5G06380, AT3G60286, TPR7, AT1G10745, LCR84,
AT3G01940, AT3G25270, AT2G13623, AT3G56930, AT1G31935, ZIP10, CRC, AT1G69250, AT5G06560, AT3G55795, AT3G58960, AT2G31432, AT1G57790, AT4G28930, AT1G29080, PMR6, LBD7, AT5G53592, AT4G11911, AT4G33280, AT1G61080, AT1G17970, LFY, MIR398a, AT4G08869,
AT5G67340, AT1G50980, AT4G23870, AT3G51400, SAG20, SFP1, AT4G38820, MYB82, NHL25, HEMG2, AT2G26270, PP2-A12, AT2G29970, AT3G53250, AT1G69090, UMAMIT6, PDR2, AT1G29480, AT1G45688, AT1G28307, TLP4, AT1G26590, AT3G14170, AT4G09110, HAF01,
AT4G05460, KEA1, AT2G43871, AT1G31550, AT1G61095, AT4G16960, SCAMP4, G3Pp5, SCPL51, SYP21, PRK, AT1G03920, AT5G18525, Cand3, AT5G06660, UGT80B1, GRP14, AT4G35785, AT5G62300, AT3G61160, MIR165a, AT5G18540, AT5G57565, RVE2, AT5G12960,
AT1G12855, AT1G61065, AT5G17470, PFA-DSP2, ERD6, AT3G62450, ZML1, AT2G13690, ARI15, AT1G19900, BBX29, AT1G47830, UBC12, AT3G49305, AT2G16050, STY1, AT3G07760, AT2G16225, AT1G56380, RHD4, SGT1B, AT1G66320, AT1G19160, AT3G12640, ENODL18,
MAF4, AT1G21395, AT5G02980, AT5G66562, AT4G13840, SQE2, AT5G60250, CCH, CSP41A, AT5G66675, TS1, NIT3, AT2G23900, AT5G48480, AT2G19730, AT3G25011, AT3G50020, AT5G63250, ATSAC1, IAMT1, AT1G17940, THO1, AT1G13720, VIP5, AT1G12850,
AT1G57980, UBC14, TUF, NAC3, PHT1;2, AT1G12170, AT1G23160, MIR169j, AT5G46040, AT4G21500, AT2G26470, AT1G13607, AT2G17590, AT3G08762, AT5G40316, AT1G46336, TRE1, AT2G20390, ACS, NDC1, AT2G42460, AT2G38350, AT5G56480, AT3G59923, AT3G04550,
AT3G23650, MLP329, YUC2, FDH, AT5G40180, ABCI14, AGL20, ATSYTF, RABA5a, cdc2cAt, COR413-PM1, CSD2, AT1G18950, AT1G69100, APO3, AT5G28220, XCP2, DAG2, AT3G24615, AT1G55207, HB34, AT2G34330, AT2G18810, AT5G48240, AT1G67420,
HA5, AT3G06620, AT2G46060, AT5G07620, AT2G32315, AT4G39420, AT1G78760, AT4G32378, AT1G10140, DML3, GRP16, CPSF100, DND1, AT2G03010, PGSIP5, XBAT35, AT1G07190, AT5G27330, PPI2, RIP4, AT1G70120, DREB19, UBC3, WRKY39, AT1G68905,
AT1G75670, SLOMO, HSC70-1, AT5G51500, LSU1, PIT1, AT1G67510, AT1G71980, AT4G05380, ATL15, E13L3, AT1G67410, AT3G48208, AT5G19500, AT2G22880, AT1G46840, AT2G04046, HCF101, AT5G38100, AT1G71810, AT1G33770, AT4G20362, OTP87, AT4G37510, AT4G03811,
AT3G09162, COPT2, AT5G66780, AT1G48770, MAP70-1, RAD23C, CYP71B35, AT5G55508, AT5G62730, emb1138, FRA8, AT5G36260, AT1G04420, AT3G61105, AT4G21366, AT5G61290, AT1G22570, BBX14, DEL2, TPS21, AT2G45412, PTAC16, TRZ3, TPX2, AT4G14810,
PERK12, FBW2, MEE13, AT3G03590, MTO2, AT5G27230, RBP47B, AT1G68730, AT2G23348, ARA-2, AT1G03660, AT1G09195, AT5G38386, AT2G24240, AT3G19560, EME1B, MYB94, HERK1, AT5G09620, AT2G11891, AGL91, VPS34, AT4G34550, AT3G01240, AT1G48090,
FRB1, AT4G10150, AT2G27500, AT5G53140, BRD4, RING, AT1G64890, AT2G33620, AT2G05350, AT2G03230, AT5G39910, CPN60B, AT2G41670, AT1G29090, AT4G19380, AT3G25805, AT4G28460, CRR7, AT5G33421, AT1G36390, AT5G41680, CYP97A3, CYP71B14, AT1G44094, BG5,
DHS, AT3G22260, UPS2, AT2G18670, PLC1, 5-FCL, AT5G01880, TBL41, AT1G44085, SVR7, AT2G34315, SK15, AT5G55140, KPHMT1, LCR3, AT4G12760, AT2G36090, SIP1, AT4G19500, AT2G40113, CB5-D, AT5G56430, GT18, AAO3, AT1G51230,
AT3G20015, AT5G25950, AT5G49610, TPST, TAS1B, LOX2, AT2G39980, AT2G28240, VIM1, AT5G06030, GUS3, ATCES1, IAA31, AT2G20350, CRF10, AT4G00651, AT3G62320, c-NAD-MDH2, AT1G29370, GLTP3, LBD32, AT1G64150, AT5G38550, AT3G61080, AT5G30520,
NIMIN1, AT3G22230, AT5G15400, AT5G19190, AT1G33320, AT1G59885, GLP4, IMB1, AT4G08690, KCS12, PLA2-ALPHA, AT3G11500, ALDH5F1, RPA70D, AT5G61590, NLP7, NAC090, IGMT2, GPAT8, AT3G17120, AT1G13190, AT1G68568, AT3G01202, AT1G54775, RL6,
CYCD6;1, AT1G10660, AT5G63180, AT3G58560, AT1G04625, HA1, AT1G54920, AT1G64610, AT4G20210, AT3G46614, AT1G12663, AT3G19360, AT3G17550, AT3G04950, VGDH1, AT4G14820, AT5G57150, PP2-A2, CYP77A9, SDP1, AT4G14305, AT2G33390, AT1G20030, AT2G02498, C/VIF2,
HSFA8, AT1G61670, CAB1, PHS1, AT1G18850, AT5G40410, AT5G04020, AT1G50060, LDL3, EXL5, AT2G04900, AT1G20735, SPPL4, AT1G79640, NCED2, AT1G10747, NTT1, BZIP34, JMJD5, AT1G34844, AT3G08570, AT2G40980, SPO11-2, AT1G22250, AT5G14920,
EXO70D2, SMO2-1, UREF, AT3G21140, AT4G23610, AT3G24510, MYR2, AT2G25310, EMB1968, TTN7, AT1G15600, AT1G14430, AT3G62110, ATHB54, WAKL6, EGY1, PR5, c-NAD-MDH1, AT1G35340, AT5G08390, TASIR-ARF, AT2G40110, AT2G40130, 4CL3, AT2G43500,
AT5G04550, AT1G61105, AT5G63990, AT5G39630, AT1G22120, AT1G25320, AT5G10625, ATHSP22.0, AT3G44190, AT5G47390, TPR13, AT1G48405, AT1G58050, AT2G32710, AT3G19520, FAR1, RCI2B, AT2G37610, AT5G49430, AT1G76440, AT2G44530, AT1G64100, AT1G05970, ARC3, CYP724A1,
AT4G22235, AT2G26360, AT4G10160, AT2G33510, AT3G27906, ACR5, AL6, CPK19, MIR396a, AT1G49150, CIPK20, emb2170, AT4G22400, CSTF64, AT2G36470, AT4G11580, AT4G26965, AT2G40480, ZIP5, SBPASE, UGP2, AT2G47870, AT5G44150, AT2G45685, AT3G57470,
AT2G22802, LZF1, AT5G42420, AT2G25770, F3H, AT1G30090, COR314-TM2, AT3G15490, AT5G43710, J8, LDL2, AT3G16040, CYP71B7, IKU1, AT5G16300, AT5G52975, AT5G08391, AT2G40620, CPK29, AT2G33830, AT1G49570, AT1G76970, ARV2, AT1G52140, AT3G26910,
AGL102, GATA9, AT1G23724, NG1, AT5G43560, RALFL29, AT5G44680, PIL2, AT2G15440, ADL6, AT1G36060, AT4G31480, 3BETAHSD/D1, AGL93, AT5G56040, AT4G16200, AT5G06020, AT2G38420, AT1G05340, AT4G26030, AT1G77160, AT4G17765, AT5G17840, LHCB4.3, CYCP4;3,
TPS3, AT1G13755, PP2A-1, RST1, scpl21, CKX2, AOP1, WUS, TGA10, AT4G28775, TCP2, BGAL10, AT1G31270, AT1G72080, NF-YC3, AT1G11655, AT1G78260, SPK1, AT2G25450, RLK, CYP707A1, SGF29b, AtRZ-1c, AT1G56610, UGT84A2,
AT1G31370, AT5G25490, AT1G44920, CYP71B22, AT1G30710, AT3G13630, AT2G19780, MIRO1, AT2G21235, GLIP1, AT5G19710, AT5G41660, AT4G19450, BGAL7, RALFL12, MNP, DECOY, ABCG2, HMT3, AT5G61890, AT2G46540, AT3G02610, AT3G01316, BGAL8, HMG1,
NAC099, AT1G35461, NUDX27, AT1G52320, AT5G49870, PRXCB, AT5G18750, AT1G64355, SAP7, AT5G39990, UGT88A1, SPA1, AT3G62499, AT1G77880, AT4G13010, AT1G44810, PERK8, ckl5, AT3G17225, AT3G45430, AT1G24440, AT4G10695, RBL2, AT5G43390, AT4G15061,
AT5G44572, SIP2, WPP3, TDR1, AT5G38960, MEE14, BHLH100, NF-YA10, AT5G57040, PROT1, AT3G27870, DCAF1, AT1G57906, DFL2, AT5G43260, LRX3, OFP7, AT4G03610, AT3G62870, AT2G37362, AT5G19340, AT5G59410, AT3G46700, MYB119, GulLO7,
AT1G70780, AT1G80450, AT5G57500, SCL21, AT1G74010, AT1G49280, AT5G22150, AT5G43830, CYCB1;5, AT3G24535, AT1G06990, AT5G55650, QUL2, AT1G66235, SWEET14, AT1G16840, MYBR1, AT3G05910, AT3G12915, AT1G33170, IAA32, AT5G58495, AT4G40011, MOS14, AT1G68490,
AT1G29760, E12A11, ACP3, AT5G16460, WRKY31, PIRL8, AT1G57590, AAP8, GSL05, AT5G18770, AT2G16580, AT1G03760, AVA-P4, AT2G43870, UAP56a, XBAT34, TSD2, NUP1, AT3G21770, MES7, CDPMEK, MIR156e, PAP3, AT1G66460, AT1G32710,
CYCD4;2, CYCP4;2, HSL1, AT2G05540, emb1796, AT4G05091, AT1G78720, AT1G56310, RL1, Prx37, AT1G30760, TGA3, AT3G49980, AT5G03406, AT1G56385, AT2G29800, AT1G75760, DHS2, RBL3, AT3G06660, scpl28, MYB34, RR13, AIB, LPR1,
AT5G53610, RKF1, ERF5, AT2G46572, AT2G16980, MIOX4, GLR2, AT5G37795, AT2G14835, AT5G41320, AT1G54020, AT4G37220, AT3G54250, MIR159b, TLP7, AT4G28181, LECRKA4.3, GSR 1, AT2G36410, AT5G18420, CYP714A2, AT4G28815, STP2, AT5G07940, AT1G55690,
AOR, XTH30, AT4G13370, AT1G02290, AT5G40270, AT1G50410, AT1G79720, AT5G02420, AT1G73390, AT5G14370, AT1G49840, AT4G08263, ASY1, TADA, AT3G52440, SAP5, AT4G22050, AT2G19582, ORP3C, AT4G22060, AT5G54000, ARF17, AT1G20070, DREB2A, PARC6,
AT1G15640, ZFP5, AT4G09090, AT1G07050, AT1G36732, DEG4, AT5G24200, UXS1, AT4G16230, AT2G03560, AT3G47160, AT1G51250, CLE6, AT3G26511, CBF1, UGT73C1, AT4G18000, AT4G00893, AT1G31319, ABO5, APC6, GSH2, GA2, AT1G73602, AT5G58420,
AT1G12800, AT2G41200, MBAC1, AT2G38380, AT3G32940, AT3G19030, AT3G26855, UAP56b, AT5G14495, ATG8D, AT2G03260, PDK, AT4G02660, SBT1.3, RGF8, AT1G43610, AT1G56270, AT5G63340, AT4G02910, PGPS2, AT4G36460, GGT4, AT3G46390, AT5G39980, WAT1,
AT3G28640, PIFI, AT5G48560, AT1G52857, MGT5, AT4G29920, AT3G24460, HHP4, NADK1, AT2G27430, GATA11, AT5G22860, AT4G10600, XYL4, MMT, HIRA, AT1G02030, EMB2219, AT3G19910, LECRKA4.1, AT2G45434, AT1G27530, AT2G16460, AT1G16260, AT1G68935,
AT5G04780, AT1G76510, AT3G26742, HB-2, AT1G04360, MSS1, AT1G62320, DOF4.5, CFM3B, SLAH2, AT2G47120, DD46, AT2G38465, AT1G53039, AT3G11395, AT5G03030, HXK3, HAT14, AT4G13968, SARD1, RING1A, AT4G10820, AT1G66720, AT5G41490, AT5G51650,
AT2G01913, AT1G66620, AT3G01860, IAA6, AT4G16090, TOR, AT1G36675, AT1G45163, AT5G53240, GASA6, AT3G04540, RAC2, BBX28, AT2G24230, AT3G47510, BOP2, GLR2.3, AT5G62560, AT5G22520, AT2G32470, APRL6, AT4G38050, AT3G26000, AT4G16880, AT3G01310,
VND7, AT1G28700, DGK2, ATPI4K ALPHA, AAP5, UBP22, AT1G77930, AT2G02750, AT3G61500, AT3G17152, AT1G35150, MLP43, PYL1, AT4G00300, AT2G20780, AT1G45160, COR27, bZIP4, AT4G29600, MAKR6, MOR1, AT3G48185, AT2G24470, AT3G45673, RAN4,
AT4G03620, RSL1, AT3G56140, AT2G41415, AT3G16850, AT3G04855, AT4G20200, AT5G01365, CYP89A6, GR-RBP2, AT4G35110, FTRA1, LARP1c, SWEET4, AT1G28060, AT5G22890, GSTF9, AT3G03826, AT1G49590, AT1G80510, WOL, AT2G25320, GAD2, AT2G26800, ATC,
AT1G22180, AT2G19880, BLH7, GRF2, APG8A, KEA5, POK1, IRX15, MSRB5, PNG1, RPB5D, AT2G22955, AT4G32190, SRO2, AT5G54460, EDA34, CF9, PGP10, AT5G16920, AT4G19770, AT4G13580, AT1G24580, PCN, CHUP1, AT3G06410,
OFP10, AT5G57340, SLAH4, AT1G67325, AT5G26630, AT5G46010, BBX26, AT1G27030, GulLO3, AT2G33400, AT2G30660, OTP51, AT1G73655, ATG13, AT1G51240, NRPE7, CYCA3;1, AT3G58580, AT1G67330, AT5G01290, AT3G20870, DUR3, AT5G06730, AT4G13060, AT5G58595,
AT4G15720, AT5G24260, AT5G62720, AT1G27110, AT2G01330, AT4G05230, LSM1A, AT3G21945, AT4G01670, AT5G27930, MEE56, iqd15, AT5G17270, AT1G01471, SUP, AT1G67460, RSH3, ZIP4, AT4G10080, AT1G76210, AT3G28660, AGP22, Hop1, AT5G10080, AT2G36220,
AT1G48330, AT4G14720, RIP1, AT3G60300, AT2G45020, AT5G59670, AT1G60340, NIG, CNX2, AT5G05070, AT1G13160, AT2G24410, AT5G01670, AT3G29635, P4H2, AT5G44582, AT3G17998, AT5G46650, ATG2, AT3G53190, AT1G30845, AT2G36970, AT2G20595, AT3G42550, CXXS1,
AT3G20640, PRA1.A3, AT3G60750, LCR4, AT5G43755, PHT1;1, LCR72, HSP1, AT4G33820, AT5G19130, AT1G67025, AT1G55170, NEK1, CPK30, VPS46.2, AT1G58055, AT4G27810, AT5G38810, AT3G04440, NBR1, ERF38, AT3G61390, AT3G15750, AT4G05260, AT5G40470,
CKX4, AT4G14260, RAB7B, AT1G24160, AT1G66020, AT4G37190, UPP, THIC, AT2G23910, AT3G53740, AT2G02590, RAN1, XTH29, GolS10, AT1G10790, AT2G24340, AT3G11130, PUM23, RCI3, AT4G31280, SERK5, POP2, AT2G04045, AT4G08875, MAP65-7,
AT2G22720, AT2G04500, AT4G13100, HVA22E, FMO1, C2, AT3G28321, PE11, AT5G01140, AT3G27320, CYP71B4, OXP1, ACR9, AT5G37473, AT5G49334, ADSS, sks5, AT5G45120, AT1G76350, AT4G28770, NSP1, AT5G57567, AT1G20300, AT4G12930, PLA2-DELTA,
AT1G77100, AT5G16810, AT3G12340, MYB105, AT2G38544, AT2G23093, MAM1, PHS2, AT3G60680, AT5G53490, UBP1A, AT4G26280, AT5G53830, AT4G11750, AT4G26020, HAM1, AT4G23040, TRP1, AT3G14172, OST1, AT1G47540, AT4G04775, AT1G11170, AT5G57010, AT1G28305,
LSH6, PBG1, AT3G55020, ASG8, AT5G53960, SR1, AT5G63195, AT3G24080, PRR9, ATHM2, AT1G79150, AT4G22990, AT1G24250, AT2G19980, AT3G62940, AT2G36695, AT2G12475, AT5G64400, ESR1, CPK27, GPP1, AT5G46660, AT5G35120, AT5G18040, HB22,
AT2G44010, UMAMIT38, AT5G43590, PUX4, AT2G23100, AT1G53710, KNAT5, RCA, AT5G02240, WVD2, LCR9, CPK22, AT3G52302, AT5G56368, AT5G44345, AT5G37360, AT5G21125, SDG4, AT5G03480, AT4G02733, AT2G28990, BIR1, HB-7, AT4G39270, AT1G52780,
AT2G28120, CRK18, AT3G55870, AT1G08035, EDA25, AT5G24210, AT5G25850, AT2G24860, AT2G03390, AT4G32285, MEE66, AT5G66710, CRF12, AT5G48590, ALN, AT5G65535, AT4G31450, AT1G14940, AT3G56030, SOG1, AT1G03280, AT3G15450, SC3, LYK3, AT5G03400,
AT4G11560, TNO1, GSTF12, APRR2, ROPGEF3, AT1G27270, AT4G28180, ICR1, ACHT5, AT4G33810, PTR6, AT2G19240, AT1G73020, AT2G18630, AT5G04730, AT1G54420, AT4G16710, ERF9, AT1G50160, AT1G70390, AT4G13130, HVA22G, AT5G44770, AT1G35410, MEE62,
AT4G16680, AT4G35270, AT1G06790, AT5G08505, AT3G02840, AT2G31370, Hsp89.1, PTR3, RER1, BBX19, AT5G12300, AT5G39570, CK1, AT2G10450, AT5G41130, GDU3, AT5G43550, PAH2, AT2G06040, AT3G60980, AT5G18640, AIF1, AT1G54217, GNC, AT1G61160,
AT1G30350, BBM, AT3G22961, AT1G51440, LACS2, AT1G15480, CYP79C1, NAC101, AT5G56260, LKP2, AT2G47090, AT2G15670, AT4G28790, RPN5B, AT1G62240, AT5G09510, AT5G16486, AT3G13228, GSTU10, AT5G50940, AT5G15120, AT3G12830, TAT7, AT1G14470, AT5G27970,
MMH-1, PGL34, AT5G13600, LPAT4, AT2G34990, AT4G24050, AT5G44578, AT4G05150, AMT2, AT5G56390, AT1G30240, AT5G10060, NAC050, MIR169e, CYCJ18, DD18, GAE5, AT4G24973, TEL2, AT2G40008, CYP71B20, RTFL2, AT5G26760, emb1345, AT1G11145,
AT1G56612, GH9B12, AT1G20240, IGMT4, AT5G03930, AT2G27385, AT3G48440, AT4G28350, MIR164b, AT1G21530, AT1G17360, AT1G17545, CRK8, AT1G61060, AT2G42920, BGLU8, AT4G28450, AT1G59550, AT3G15240, AT1G31670, AT1G28940, AT2G41330, AT1G13670, AT5G62110, GAMMA-VPE,
AT1G11925, AT2G23020, AT2G02700, AT2G05330, AT2G21920, AT2G27229, SHN2, MAP18, AT5G55893, AT4G24140, GCT, AT3G58140, IRE, BZIP49, PLPB, PSAD-1, AT1G31090, AT5G19720, AT1G13360, AT3G14560, IQD5, RCE1, ckl8, AT1G34041, PFK6,
NAC047, AT1G51290, ATTRX4, AT5G39330, AT4G01090, AT1G02960, AT4G33710, AT5G11610, VAP27-2, AT3G28715, GLIP5, GGPS1, AT3G56330, AT4G29930, AT5G13830, MBD13, AT1G10090, AT5G03640, AT2G29060, AT1G52155, AT3G02290, AT5G49170, AT1G48560, TUB1, AT1G49900,
AT2G45730, AT3G61571, ZIP8, AT1G65295, UPL7, BIP1, AT2G35430, PTM, AT1G17030, PP2-A7, AT4G19550, AT4G00290, AT3G22910, CIA2, PRMT11, LIL3:2, TPS2, CYP705A24, DOG1, AT5G65207, AT3G63006, AT1G53360, CYP83B1, AT2G03913, THI2.2,
SWEET9, SAUR36, SR45, AT2G47880, AT1G51350, GLR3.4, CYP81D5, AT4G03150, DWF1, AT1G56520, CRCK3, AT1G12080, AT3G17560, UBC4, AT3G30380, AT4G03740, AT2G17860, AT1G28590, SPL3, AT5G44710, CDC6, AT1G08032, AT1G76940, LCR53, AT3G61180,
AT1G47300, GLX2-1, AT1G08592, SNRK2.10, OFP3, AT3G12020, AT1G69360, AT1G64870, LCR36, HCF106, PIRL3, AT5G55770, AT1G28100, AT4G25790, FHL, GEX1, AT1G72390, PPD1, AT5G66558, MSBP1, NRT2:1, AT3G61770, AT1G75880, MEE22, SNAP33,
AT5G53150, SCPL19, DRP4C, AT3G19330, AT5G36000, EXL2, AT3G45093, AT1G12960, ENODL19, BSK2, RPL15, WIN1, AT5G58800, AT2G42900, AT4G11930, AT5G21130, AT2G19146, SPS1F, AT1G11640, scpl48, AT1G11950, AT3G11505, AT2G17880, AT5G48595, TIP1,
AT5G26260, AT1G76590, AT3G26590, ACD32.1, AT4G39361, ETT, AT1G67470, ATRER1A, AT3G58570, ERMO2, ALDH6B2, sks16, NADP-ME2, AT5G40810, LEA7, AT2G36110, ROPGEF6, MIR869, DHS1, MYB73, AT1G27220, AT1G17450, AT1G20490, AT2G24693, AT3G58730,
AT5G28740, MIR169i, AT3G18950, AT5G23155, PLP8, AT5G63230, AT2G21200, AT5G50345, bZIP1, AGL62, IVD, AT5G26150, AT1G63950, AT5G11830, GPX1, AT2G34890, FYD, AT3G50570, FRO4, AT4G13600, AT1G06470, AT2G40360, AT1G63880, nPAP, AT4G40042,
LHCA4, AT3G53930, HMT-1, AT4G19800, AT2G22030, AT5G35910, AT1G75640, AT2G35733, AT5G15040, NRPD2A, AT5G18500, AT2G04360, DDF1, CIPK21, AT3G45245, MYB111, AT2G37140, AT1G29100, AT1G52470, GA3, AT3G11825, PAP12, RPS5A, AT2G20330, AT3G46470,
AT3G62080, AT5G47000, AT5G13880, AT4G02370, ATERDJ2A, AT3G52710, AT5G02610, SBE2.1, AT1G66290, PER4, AT5G39000, COR15B, VATG3, AT3G28880, AT5G55970, AT3G15960, AT1G22767, NF-YC7, AT1G08315, LYM2, OPT8, CYP705A30, AT4G13070, AT5G22670, AT3G63380,
LAG13, AT5G22930, AT2G39920, AT3G59480, FT, BCA6, IQD31, IDD16, AT5G23950, AT3G12977, AT5G25790, AT3G45500, HSFA6B, AT3G13226, DPB, WDR55, AT2G34300, AT3G13430, AT1G69818, TIC, AT1G13930, AT4G02750, PUM25, AT3G25260, AT3G47680,
AT4G08850, AT5G18037, AT1G58390, AT5G28300, AUF2, AT3G43930, AT2G35155, AT1G34070, AT2G32210, ALY1, AT1G15770, FIB, AT2G29995, AT4G33830, CYP71A19, AT5G27280, AT2G30720, PP2-B12, SCO1, BGAL16, UGT78D2, AT4G24025, AT1G80000, AT2G41870, AT3G28550,
TPS03, Lhca5, ETR2, AT1G04430, AT4G11040, AT2G20784, IDD12, AT5G56700, AT5G66568, AT3G05830, AT3G50580, AT5G57650, MIR414, AT4G38690, AT1G69325, WAKL10, AtATG18a, EIR1, CHR23, AT4G19390, TLP1, CYP705A25, MGP2, AT5G47430, CPSF160,
MYB3R2, TPPF, MIR865, DAL1, AT5G23850, AT4G24340, BZIP25, AGL36, AT4G36180, AT1G64380, AT1G53420, CRK19, AT3G16660, RS27A, ACHT2, AT1G48190, AT1G14688, SAUR29, AT5G46710, AT3G51632, AT1G19170, ATPMEPCRC, AT1G04480, AT5G26160, ALP,
AT1G71460, AT2G40560, AT4G18310, D27, DEX1, RABA6b, AT5G50450, RALFL28, AT2G27800, CYP706A3, RR24, APRL4, AT2G38920, RKP, TET14, DIC3, AT1G02760, NRPA2, AT1G68552, GAE4, DRP3B, SPL15, emb1967, AT2G22420, GTC2,
ILL5, AT4G14270, AT4G03600, AT1G58460, FKF1, AT3G57440, AT1G65090, PLP3a, CW14, AGL66, AXR3, AT5G39230, PGIP1, CYP705A2, AT3G45200, MIR172b, AT3G45540, AAR3, AT1G29110, AT5G15030, AT3G49150, MIR416, AT4G27130, AT5G54970, SUV2,
AT5G26670, AT4G30660, MIR319c, AT3G08610, AT4G36590, GRP20, AT1G52710, CYP79B2, AT3G21755, UNE4, AT4G24320, ADH1, AT3G52480, AT4G12900, AT3G24517, AT1G44020, AT2G02515, CHR1, AT2G16620, AT5G19810, ESL1, CID5, AT2G40760, AT2G38250, AT5G49525,
AT3G25280, CYP96A10, NET1B, AT1G01073, NLM1, SPL14, OEP6, AT1G31772, SPX1, RNR1, AT5G12900, MYB6, AT3G13594, PLC4, AT4G32920, AT5G28400, AT3G50940, AT5G41450, AT4G22785, SOBIR1, AT1G10000, U4.2, PAB5, AT3G02120, AT2G47890,
AT2G22370, AT1G21090, AT2G12935, AT3G14320, AT1G65481, AT3G58610, AT3G42970, AT2G11522, AT3G20362, AT4G26820, AT5G59490, SYNC1, STZ, AT5G53940, NAP12, AT3G46840, EXO70E2, AT1G60505, AT3G49490, RTFL11, AT1G70380, RK3, CYP81D2, AT2G20400, AT4G32800,
AT5G26262, AT5G03837, MEF18, AT3G17680, AT1G69510, AT1G21830, QRT1, AT1G48430, PFA-DSP3, AT5G61940, AT1G56400, AT1G62770, ABCG31, RD28, APK3, AT1G52200, ABCC1, AT3G16190, CYP90D1, AT3G20590, VIN3, SAUL1, AT5G03970, AT3G02460, RVE1,
HTA6, UVR8, GH9B5, SUVH3, AT4G15690, SNRK2.2, XPO1A, AT2G24420, AT4G36500, CIPK25, AT4G23520, IGPD, AT5G17500, LUL3, AT3G04640, AT3G25290, GA2OX6, GSH1, TAF11, AT2G46120, YUC8, CAT1, AT2G10014, AT4G39795, AT1G47786,
AT1G64490, AT5G22580, AT5G49015, AT1G14600, AT3G42390, AT1G64430, AT4G36268, MEE51, AT3G06770, PGM, AT5G57200, AT2G40660, AT1G26795, TZP, AT3G48640, AT4G15700, AT5G42510, AT2G31010, AT3G11850, ABCA11, WNK5, AT3G22710, MPPBETA, AT2G17442, CRF3,
AT3G17265, AT5G07135, AT5G37570, PLDP1, AT1G75800, AT3G48120, UGT76E12, PAP7, AT2G42640, CRK32, AT5G27530, AT3G18670, AT1G44835, AT5G35688, AT5G60390, AT3G54730, AT5G22555, AT5G08360, AOX1A, PCS2, AT1G73210, MKS1, AT5G42470, AT4G18850, AT3G45480,
DJ1B, ATPD, GRP9, HMGB3, AT4G10140, BSK11, PIP5K2, AT1G26790, AT1G53050, UTR1, AT2G16220, AT4G05310, emb2386, AT1G29357, AT4G05170, BBX8, MSL9, AT5G64250, CYCH;1, AT2G46493, MAML-4, AT3G62070, KCS8, AT2G27660, AT1G57777,
AT4G22230, AT3G23260, AT3G20555, AT3G55580, MIR172c, AT3G15930, AT3G13433, GSTU4, AT3G21080, AT5G57400, AT3G30345, AT1G74830, CHX16, INT2, TUB4, AT3G48745, CAX2, AT5G13920, AT4G24780, AT2G44250, AT5G51930, AT4G16442, AT1G70640, AT4G39720, AT5G26731,
AT3G54580, AT1G59790, EMB3111, AGP30, AT5G14970, AT1G20250, SDH4, BGLU27, LDL1, AT3G05741, AT2G43535, AT5G63940, AT2G18890, AT1G50620, AT3G22850, AT5G61530, AT5G51780, AT5G07570, ENODL5, AT4G35840, AT4G12890, CRK12, AT2G46170, AT1G06860, MHX,
ATCHX1, AT5G51730, AT3G60440, OCT2, RALFL30, AT1G63810, AT1G47940, AT1G20875, AZG2, AT1G28950, AT5G55132, AT5G42223, TPR12, AT4G29610, AT2G15770, AT4G33945, AT5G26250, AT1G20940, AT2G47350, AT2G02490, AT1G77520, AT4G27652, AT5G45850, AT2G24480, AT5G43920,
AT2G36780, AT5G60030, AT3G12965, GATA5, ORC3, AT1G07650, XYLT, AT1G47610, AT5G02670, AT5G51770, AT1G70820, AT1G05990, PDLP1, OPT9, AT5G01660, AT5G07670, AT4G11770, AT4G32990, CHX20, RBL, SDIR1, GRP3S, AT1G62950, VLN5, ATGA2OX3,
AT4G16470, AT3G19680, AT1G75160, AT3G11590, WRKY71, GER3, MT2A, AT2G30985, AT5G25440, AT1G02540, RIP5, AT2G44290, AT1G52870, AT5G23035, AT1G34280, COBL10, AT3G57160, GDU7, AT1G63480, PDE337, AT5G38212, SEC3A, AT3G05746, AT2G23790, RABG3A,
AT2G03932, AT5G64395, AT5G10630, GLL22, NAC046, AT4G13970, ATH1, AT2G22750, AT4G22470, STP14, AT4G09170, LAX1, BGAL11, LCR17, AT2G03640, AT5G15010, AT4G32100, ATL2, TEJ, MTA, AT5G01570, AT1G56620, AT4G12140, AT4G09100, ALY4,
AT2G23672, AT1G36730, AT5G53588, AT5G62360, AT1G29010, MOT1, UNE12, AT5G03310, AT1G29730, AT5G61830, AT3G48800, SCRL10, ULP1D, MGP, AT2G42040, AT1G63105, AT4G29250, SK1, SCPL45, AT3G59490, AT1G68920, AT2G24350, AT4G29950, AT2G40240, AT5G26360,
AT3G47920, AT2G34170, CHL, AT3G17480, IAA1, PEX11A, AT4G16695, AT5G18760, AT1G09245, MYB21, AT3G07830, AT5G59360, AT3G48950, AT5G49600, XW6, BGAL4, AT5G48320, MIF2, AT2G33160, AT5G67050, LAC12, MIR828, AT1G53233, ARAC5, AGP7,
AT4G39760, AT5G12010, arpc2b, AT1G15330, AT5G59830, LCR7, TPS10, AT1G32020, MBF1B, AT5G05670, AT5G53010, AT2G01300, AT4G24030, AT2G32520, AT4G28340, AT3G05193, AT1G71480, AT2G24800, ELP1, RHA2B, AT4G25433, GID1C, LHT1, AT5G63070, AT5G17460,
PRR1, AT4G31130, AT1G31040, AT3G60910, AT2G24830, AT1G75570, AT3G01085, AT4G05071, LCR6, DET1, CLE14, AT3G08520, AT3G49440, YUC10, ARL1, AT1G69572, AT4G18520, EMB2816, AT5G52940, AT5G46013, MYB27, AT4G10112, AT3G62540, EMB2786, AT5G56890,
AT1G54410, AT1G52615, AtHB23, AT4G16000, SUVH7, AT4G05340, AT5G11930, AMSH1, AT2G04100, ABCA3, AT1G03230, PP2-A4, MPK16, LDOX, AT3G49890, EMB2016, LCR43, AT3G28260, AT1G36510, AT3G58690, ATR, UMAMIT10, CRF4, AT5G22990, FRO5,
MIR171b, AT3G28940, AT3G25060, INVH, ANAC026, RHA3A, AT4G30800, AT2G26730, NF-YB4, AT3G04485, AT1G68040, AT5G14940, AT3G13420, PME3, AT2G29170, ELF5, CLC-F, AT1G61350, AT4G35510, AT3G22750, WRKY53, AT5G15110, TTN1, AT2G18840, GLK2,
XTH1, NAC100, AT4G30670, AT4G10130, SRF3, AT4G15630, NADK3, CPK4, AT2G38410, FZR2, AT5G14880, AT1G08800, AT4G38700, AT2G38730, AT3G13525, ELF4-L4, FEI2, AT5G43420, OPT2, PLL1, AT3G59750, LCR21, AT1G44191, AT2G42930, AT2G11910,
AT5G35690, AT1G76640, AT2G24250, AT1G42980, AT2G33850, AT1G47470, APD1, AT4G26225, ALAAT2, AT1G30800, EXPA6, AT5G18780, AT1G07440, LCR42, BBX15, AT5G51570, AT4G04972, AT2G20360, AT3G47020, AT5G59105, AT2G29370, ALDH10A9, AT3G05937, LCR49, AT1G51820,
AT3G19430, AT4G26230, AT1G53400, AT1G47400, AT4G35720, NAC085, AT2G15000, BAM3, AT5G51080, Tic22-IV, AT1G22890, PAP6, AT3G31430, LEA3, AT4G40070, LCR69, AT2G46995, AT4G31895, DCP5-L, UGT78D3, BPC2, AT3G46080, AT2G27460, AT1G23750, CLV3,
UBC27, CAK4, FAD5, PKT3, AT2G15325, AT5G41460, AT4G33940, AT4G12940, RMA1, PUP3, AT1G70650, AT1G74360, SLP2, AT2G39870, DIN10, AT4G13266, AT4G17850, LOX5, AT5G08510, AT4G32640, AT1G53600, HAI2, TBL15, TPX1, AT1G03650

Family: MYBrelated
Product: Homeodomain-like superfamily protein
GEO sample: GSM1925526
